Transcription factor: TFEC (transcription factor EC)
Species: Homo sapiens
Database: ChEA3 tissue library, cervix
Content: genes co-expressed with the factor in samples of this tissue

Co-expressed genes (300):
FCER1G, AC090498.1, SLAMF7, CLEC4D, APOBEC3D, RP11-809N15.3, AC016739.2, LILRA2, SNX10, CD300E, CLEC4E, HAVCR2, RPL36A-HNRNPH2, LPXN, CLEC12A, AC073055.2, RPL24P2, MAFF, COX17, NEUROD2, SINHCAFP3, AC069542.1, PNPLA8, CLIC2, CTD-2287O16.1,
HLA-DMA, KGD4, FPR3, CCL22, BMPR1B, RP11-48B14.1, RIT1, IL2RG, LY96, GPR84, ANKRD22, RP11-405L18.4, C1orf54, RASGEF1B, CASP1, Z97634.3, RPS18P12, TANK, RP11-706O15.8, APOC1, RP11-139K1.2, CAMK2B, RPL34, FBXO33, CCR5,
KLHL6, CD48, LPAR4, EIF1B, AL513523.1, AL513523.2, AHDC1, RPL21P126, MRPS36P1, BST1, TLR2, CD58, SS18L2, AC091633.2, AC016708.2, KMO, GRIN2B, CLEC5A, CYP4F8, ZPR1, CCNB3P1, FAM74A4, PIK3AP1, FGF23, PLGRKT,
COMMD6, MILR1, IGSF6, SPP1, CCRL2, RNASE6, CTSS, CD86, RPL10P3, CYBB, PLEK, NCF2, RP3-455J7.3, ATG3, MARCO, NEDD4L, CTB-63M22.1, IRF8, PSTPIP2, SPINK1, TYROBP, IAH1, ZNG1B, RALYL, RAB8B,
AC006386.1, AC012005.1, SELENOK, EVI2A, ITGAX, APOC2, AQP9, LILRA3, RP11-731J8.1, ELOC, KCNJ2, SLC9A4, CD53, RP11-244J10.1, RP11-190C22.1, SIGLEC5, ATAD3C, CHURC1-FNTB, HAMP, TNFAIP6, LRRC69, RUNX3, LCP1, MTND1P23, RP11-1046B16.1,
COXFA4L3, FCAR, RNF181, RP11-346I3.2, BCL2A1, TYW1B, DOCK2, LGALS2, ZNF90, NPC2, ING3, LAMTOR3, HPSE, SEC61G, MRPS33, ARHGAP15, AL353898.1, CYTIP, LYZ, ATP5PF, MTRNR2L3, IMPG2, AIF1, FCGR3A, RP11-382D8.5,
C9orf72, S100A12, DBI, TREM1, TNFSF13B, ADAMDEC1, GVINP1, LYN, COXFA4, CD52, LCMT2, ZNF267, GIMAP4, LIMS1, GPR183, SLC31A2, ARFGAP3, RBX1, RP11-203F10.6, LMNTD1, CARD16, TMSB4XP4, RPL24P4, CD163, ADAM28,
LRRC56, RPL36AL, MS4A6A, RP11-745O10.4, SERPINB9, TXN, ARHGAP25, DNAJC15, TMEM50B, CDC26, COX16, RNF141, RP11-259P15.1, IQGAP2, PARP11, NOD2, SEM1, LY86, XCL2, HLA-DRA, RPL21P11, ABRACL, TNFAIP8, GTF2H5, SDCCAG8,
JMJD1C, PDGFA, AP000281.1, LSM3, HLA-DPB1, ATP5MG, PTPRE, AC017079.4, OSER1, RPS18P9, ADGRE3, LYSET, SLC7A7, RPL26P31, RP11-543P15.1, CCR7, DAPP1, RPL3P4, MT1G, KBTBD8, SERPINA1, SDCBP, ANKRD12, PLAC8, ZNF527,
IFI30, MS4A4A, HLA-DRB3, ARID4B, ATP5F1A, COX7A2, CD36, CLEC7A, NDUFA6, PCDHA5, FCRL2, RP1-182O16.1, SCAPER, DPH3, RPS3AP49, GBP2, RPL39L, EREG, VSIG4, RPS12P23, PIK3R5, PTPRC, GLRX, IL7R, TBC1D7,
TNIP3, FGR, IL1B, CD84, SCYL3, SDHD, C9orf85, ARHGDIB, NR1I3, CCL7, NUB1, HLA-DRB1, CASP4, RGS1, GIMAP2, FCGR2C, GTF2B, TMEM35B, LILRA1, FCGR2B, HLA-DPA1, NFKBID, GMFG, C3AR1, RRAGD,
RPL31P11, CASP5, P2RX4, SHOC2, FXN, RPS6KA6, C1orf162, CCL3, SAMSN1, CD69, CHI3L2, CMTM7, RP11-588L15.1, RNFT1, PSME2, ZNF706, PLAUR, RNF157, NOL7, PSMA2, CSTA, NDUFA12, MS4A7, POMP, CCNH
